Organism: Drosophila melanogaster
Source: Alliance of Genome Resources curated wild-type expression

Genes expressed here (1):
- ct (cut): (embryonic stage 16, immunohistochemistry) PMID:12654247

Structure: larval ventral multidendritic neuron vdaC
Larval class II multidendritic neuron with its soma in a relatively posterior and dorsal position in the ventral vdaA-D cluster (Grueber et al., 2003; Orgogozo and Grueber, 2005; Veling et al., 2019). Its axon fasciculates with the segmental nerve (Campos-Ortega and Hartenstein, 1997).
Identifier: FBbt:00002057
Synonyms: vmd2
Parent terms: is a larval segmental nerve sensory neuron; is a larval ventral cluster group multidendritic neuron; is a larval multidendritic class II neuron
